Organism: Danio rerio
Source: Gene Ontology annotations
Aspect: biological process
Evidence codes: IMP mutant phenotype

Genes annotated directly (3):
- acvr1l (activin A receptor, type 1 like): acts upstream of or within, IMP PMID:20413782
- hand2 (heart and neural crest derivatives expressed 2): acts upstream of or within, IMP PMID:20413782
- tbx5a (T-box transcription factor 5a): acts upstream of or within, IMP PMID:20413782

GO term: proepicardium development
The progression of the proepicardium from its formation to the mature structure. The proepicardium is an outpouching of the septum transversum.
Identifier: GO:0003342
Parent terms: is a mesenchyme development; part of septum transversum development
